Organism: Mus musculus
Source: miEAA, NPInter mature

microRNAs (38):
mmu-miR-669f-3p, mmu-miR-200a-3p, mmu-miR-148b-3p, mmu-miR-719, mmu-miR-148a-3p, mmu-miR-674-3p, mmu-miR-203-3p, mmu-miR-125b-2-3p, mmu-miR-30e-3p, mmu-miR-181d-5p, mmu-miR-128-3p, mmu-miR-693-3p, mmu-miR-30a-3p, mmu-miR-146b-3p, mmu-miR-384-3p, mmu-miR-200b-3p, mmu-miR-2136, mmu-miR-23b-3p, mmu-miR-27a-3p, mmu-miR-23a-3p, mmu-miR-543-3p, mmu-miR-152-3p, mmu-miR-664-3p, mmu-miR-875-3p, mmu-miR-30c-2-3p,
mmu-miR-27b-3p, mmu-miR-30d-5p, mmu-miR-146a-5p, mmu-miR-6539, mmu-miR-30b-3p, mmu-miR-33-3p, mmu-miR-466l-3p, mmu-miR-200c-3p, mmu-miR-323-3p, mmu-miR-7a-1-3p, mmu-miR-322-3p, mmu-miR-494-3p, mmu-miR-876-3p

microRNA set: Met
